# Cognitive disorder

Organism: Homo sapiens
Source: Enrichr library Jensen DISEASES
Set type: genes associated with a disease
Resource: http://diseases.jensenlab.org/

Genes (52):
ADAM19 APOC1 ARRDC4 ATP6V1B2 BPI CACNG5 CNTNAP2 COL4A2 CXorf66 DAPK1 DIPK1A DISC1 EFNA5 ERC2 GPC6 GPR20 H7C289 HACE1 HTR1E IRAG1 KCNC2 KCNT2 LOC100128374 LRRIQ3 MAD1L1
MDGA2 MFHAS1 MMP16 NCKAP5 NKAIN2 NTM NXPH1 OSTM1 PAQR5 PDE4D PGPEP1 POMGNT2 PTN PTPRN2 PTPRO Q6ZNW3 RARB RFX2 SAA2 SH3BGRL SMARCAD1 SYT6 TMEM72 TMPRSS9 TOMM40
TPTE VAT1L
